Organism: Homo sapiens
Source: miEAA, miRTarBase mature

microRNAs (3):
hsa-miR-335-5p hsa-miR-142-3p hsa-miR-10a-5p

microRNA set: AGBL2
